Herpes Simplex
Homo sapiens, Harmonizome dataset CTD Gene-Disease Associations

A viral infectious disease that results_in_formation_of lesions, located_in mouth, located_in face, located_in genitalia, or located_in hands, has_material_basis_in Human herpesvirus 1 or has_material_basis_in Human herpesvirus 2, which are transmitted_by direct contact with an active lesion or body fluid of an infected person. (Human Disease Ontology, DOID_8566)

Link: http://ctdbase.org/detail.go?type=disease&acc=MESH:D006561
Set type: disease
Association: gene-disease associations by manual literature curation
Measurement: association by literature curation

Genes (11):
VEGFA, ABCB1, BCL2, AKT1, BCL2L1, BDNF, RELA, CTNNB1, IKBKB, TP53, TNF
